Organism: Rattus norvegicus
Source: Gene Ontology annotations
Aspect: cellular component
Evidence codes: ISO sequence orthology

Genes annotated directly (1):
- Brca2 (BRCA2, DNA repair associated): part of, ISO

GO term: BRCA2-MAGE-D1 complex
A heterodimeric protein complex formed of BRCA2 and MAGE-D1; may mediate the synergistic activities of the two proteins in regulating cell growth.
Identifier: GO:0033593
Parent terms: is a intracellular protein-containing complex
